Organism: Schizosaccharomyces pombe
Source: PomBase single-locus phenotype annotations

Genes whose perturbation gives this phenotype (4):
- cdr2 (serine/threonine protein kinase Cdr2): cdr2-RKRKR (amino_acid_mutation, Not assayed or wild type, microscopy) PMID:24982431
- mid1 (anillin-related medial ring protein Mid1): mid1delta (deletion, microscopy) PMID:16864655
- myo2 (myosin II heavy chain myo2): myo2delta (deletion, microscopy) PMID:21422229; N-degron:myo2+ (fusion_or_chimera, Knockdown, microscopy) PMID:21422229
- rng2 (IQ motif containing GTPase activating protein): rng2delta (deletion, microscopy) PMID:21422229; rng2-346 (unknown, Not assayed or wild type, microscopy) PMID:21422229; rng2-D5 (amino_acid_mutation, Not assayed or wild type, microscopy) PMID:21422229

Phenotype: abolished protein localization to medial cortical node, with protein mislocalized to cytoplasm
A cell phenotype observed in the vegetative growth phase of the life cycle in which the localization of a protein to the medial cortical nodes is abolished, and the protein is present in the cytoplasm instead.
Identifier: FYPO:0004735
Synonyms: abolished protein localisation to medial cortical node, with protein mislocalised to cytoplasm; abolished protein localization to cortical medial dot, with protein mislocalized to cytoplasm; abolished protein localization to medial cortical node, with protein mislocalized to cytoplasm, during vegetative growth; abolished protein localization to medial cortical nodes, with protein mislocalized to cytoplasm; protein localization to medial cortical node abolished, with protein mislocalized to cytoplasm
Parent terms: is a protein mislocalized to cytoplasm during vegetative growth; is a abolished protein localization to medial cortical node
Child terms with annotated genes: abolished protein localization to medial cortical node, with protein mislocalized to cytoplasm during mitotic interphase (1)
